Organism: Homo sapiens
Source: ChEA3 tissue library, colon
Content: genes co-expressed with the factor in samples of this tissue

Co-expressed genes (300):
CHD9, KMT2C, RC3H1, NIPBL, XRN1, DMXL1, VPS13D, INO80D, BLTP1, AKAP9, USF3, VPS13C, TUT7, ARFGEF1, NCOR1, ASH1L, ANKRD12, ERBIN, SPG11, SETD2, NRIP1, ATXN7, DICER1, BRWD3, BOD1L1,
UBR2, ZNF33A, LCOR, KMT2E, PRR14L, ZNF91, FMN1, KDM4C, CEP350, AKAP13, DNAJC13, FRYL, ATP11B, BIRC6, MAP3K2, SCAF11, ARID2, RREB1, GOLGA4, BRD10, SOS2, FGD4, PBRM1, MON2, MAGI3,
GCC2, DENND1B, ZNF292, DMXL2, DYRK2, SP1, KIAA0232, GOLGB1, UBN2, DIAPH2, PHF3, KDM7A, SACK1B, BAZ2B, CCDC186, HIVEP1, PAG1, ZNF652, STXBP5, EP300, RALGAPA1, BICRAL, PURA, UTRN, TNRC6B,
ATAD2B, BRAF, GPRIN3, ZNF217, AKAP11, HELZ, SETX, TLK1, AFF1, CD2AP, EPS15, JMJD1C, HERC1, RP11-274B21.1, N4BP2, SYNE2, IQGAP1, BPTF, SLC35F5, FNIP2, ITSN2, SNX13, FAM135A, ATF7IP, SHROOM3,
EEA1, FCHO2, ZBTB38, LMBRD2, CRYBG3, ZNF460, IFNK, ARHGAP5, ZZEF1, ARFGEF2, SH3D19, ATP8A1, EDEM3, LYST, LNPEP, ANKRD17, PPM1A, ARID4A, GPBP1L1, CRYBG1, NSD3, KAT6B, SOS1, ZFC3H1, RP11-631M6.3,
ZNF407, ANKHD1, SCAF8, APC, KIF16B, AFDN, TBL1XR1, MIA3, PTAR1, PANK3, MYSM1, NCOA1, EEIG2, TRAPPC10, TMF1, RABGAP1L, KLF3, PUM2, PRLR, KDM5A, KMT2A, FAM117B, WDFY3, PGGT1B, GAB1,
SPTBN1, WDR7, TRIP12, PSD3, SMG1, KIAA1671, NBPF19, MACF1, TMEM131, PLXDC2, ZNF644, IQGAP2, FNDC3A, HIPK1, LATS1, USP34, RAPGEF5, MGAT4A, ATP2B1, RPS6KA3, APAF1, STRN, USP24, SMCHD1, XIAP,
RALGAPB, A1CF, HECTD4, MED13, KDM6A, ZDHHC21, DOCK5, SON, KIF13B, PRRC2C, RB1CC1, ZNF148, MBNL1, DYRK1A, DSC2, KMT5B, MAML2, BMP2K, HEATR5B, MYO9A, SECISBP2L, MTMR3, SLC41A2, TET2, RSBN1,
NR2C2, CNOT1, CH17-472G23.4, AFF4, SHOC2, INSR, ZBED6, FZD5, NF1, CAMK2D, PCGF5, ZNF462, STK17B, PPARA, ATP8B1, SYTL2, ZNF808, VCPIP1, INPP4B, NHLRC2, PHKB, NBPF10, SMC5, FOXO3, ARHGAP32,
ACOX1, ANK3, ARHGAP42, MTRNR2L12, DDX17, MIER1, BACH1, PARP4, UBR4, PATJ, ELF1, GS1-115G20.2, MYCBP2, ALMS1, KAT6A, NOTCH2NLA, USP53, MYO5B, ZNF655, ACAP2, HECA, NDUFS1, ABCA1, CTNND1, ZNF141,
MAML3, ARHGAP26, RNF213, VWA8, TRIO, UBE2CP1, PIKFYVE, NBPF14, MBOAT1, PLCE1, TASOR, ASXL2, ATG2B, SEMA5A, BCL2, PLS1, PLCH1, NR3C2, ZFYVE16, SMARCA2, DSP, MAN2A1, ROCK2, TRIP11, RALGAPA2,
LTN1, LNX2, LRRFIP1, DOCK1, SATB2, FHIP1A, GNAQ, PTPRK, SKIL, MCTP2, RP11-225N10.3, PDS5B, DENND4A, TLN2, PHLPP2, RBL2, ARHGAP21, SIPA1L1, MAP3K5, ATRX, RBM47, PCLO, MBNL3, CDC42BPA, HIPK2

Transcription factor: NCOA2 (nuclear receptor coactivator 2)
